# scolopidium

Organism: Drosophila melanogaster
Source: Alliance of Genome Resources curated wild-type expression

Sensillum unit of a chordotonal organ, consisting of a cap cell, a ligament cell, a scolopale cell (sheath cell) and the dendrites of one or more sensory neurons. The basal end of the scolopidium is held in place by a ligament cell, usually attached to the integument. The dendrite of each sensory neuron has a cilium projecting from its tip through the scolopale, a rod like structure secreted by the scolopale cell. The cilium terminates in a dendritic cap, embedded in the cap cell. The cap cell is attached to the integument.

Genes expressed here (7):
- cora (coracle): (embryonic stage 14, immunohistochemistry) PMID:8162854; (embryonic stage 13, immunohistochemistry) PMID:8162854; 3 more
- eys (eyes shut): (pupal stage, immunohistochemistry) PMID:24068974
- Nrx-IV (Neurexin IV): (embryonic stage 12, RNA in situ) PMID:8978610; (embryonic stage 11, RNA in situ) PMID:8978610; 6 more
- pros (prospero): (embryonic stage, immunohistochemistry) PMID:1720353; (embryonic stage, RNA in situ) PMID:1720353
- rho (rhomboid): (embryonic stage, in situ reporter) PMID:11171397
- salm (spalt major): (embryonic stage, in situ reporter) PMID:11171397
- shot (short stop): (embryonic stage 16, immunohistochemistry) PMID:9832555

Further genes annotated to more specific terms (28):
alphaTub85E, atk, betaTub56D, betaTub60D, Calx, CAP, Cont, corn, crb, Dg, esg, fog, Ilk, Imp, Ir94b, Naam, Ndg, ninaG, nompA, Nrg, pain, pinta, pyx, repo, sr,
Trpgamma, trx, tx

Identifier: FBbt:00005217
Parent terms: is a mechanosensory sensory organ; is a internal sensillum; part of chordotonal organ
Child terms with annotated genes: scolopidial dendritic cap cell (18); scolopale cell (14); scolopidial ligament cell (7); scolopale rod (1); femoral chordotonal organ scolopidium (4)
